Organism: Homo sapiens
Source: Probes & Drugs

Targets (7):
- ALDH1A1 (aldehyde dehydrogenase 1 family member A1): biochemical pActivity 4.85
- RORC (RAR related orphan receptor C): biochemical pActivity 4.95
- TDP1 (tyrosyl-DNA phosphodiesterase 1): biochemical pActivity 4.5
- LMNA (lamin A/C): biochemical pActivity 7.8
- MEN1 (menin 1): biochemical pActivity 4.55
- MAPK1 (mitogen-activated protein kinase 1): biochemical pActivity 4.6
- KMT2A (lysine methyltransferase 2A): biochemical pActivity 4.55

Compound: PD231484
